# arthrogryposis multiplex congenita-5

Organism: Rattus norvegicus
Source: Rat Genome Database disease ontology annotations
Evidence codes: ISO sequence orthology

An arthrogryposis multiplex congenita that has material basis in homozygous or compound heterozygous mutation in the TOR1A gene on chromosome 9q34.

Genes annotated directly (1):
- Tor1a (torsin family 1, member A): ISO from OMIM; ISO from ClinVar PMID:16537570

Identifier: DOID:0080981
Synonyms: AMC5
Parent terms: is a arthrogryposis multiplex congenita
